Phenotype: heat sensitivity: normal (calcium(2+))
Species: Saccharomyces cerevisiae S288C
Database: Saccharomyces Genome Database phenotype annotations
Parent terms: is a heat sensitivity: normal

Genes whose perturbation gives this phenotype (1):
- PLC1 (phosphatidylinositol phospholipase C): conditional, classical genetics, elevated temperature (38°C) PMID:8391635
